Organism: Caenorhabditis elegans
Source: Alliance of Genome Resources disease annotations
Evidence codes: IEA electronic annotation

Associated genes (1):
- gsnl-1 (Gelsolin-like protein 1): marker via orthology, IEA based on GSN (Hsa)

Disease: rheumatic myocarditis
Identifier: DOID:8481
Synonyms: active rheumatic fever with myocarditis; acute rheumatic carditis; acute rheumatic myocarditis; Rheumatic degeneration of myocardium; rheumatic fever with myocarditis; rheumatoid myocarditis
Parent terms: is a rheumatic heart disease; is a bacterial infectious disease; is a myocarditis
